# Clinical Malaria

Organism: Homo sapiens
Source: Harmonizome dataset DisGeNET Gene-Disease Associations
Set type: disease
Association: gene-disease associations curated from genetic association studies
Measurement: genetic association by data aggregation from genome-wide association and other genetic association studies

Genes (35):
- ABCB6 (ATP binding cassette subfamily B member 6 (LAN blood group))
- ADAM17 (ADAM metallopeptidase domain 17)
- ANGPT2 (angiopoietin 2)
- ATAD1 (ATPase family AAA domain containing 1)
- CD36 (CD36 molecule (CD36 blood group))
- CLU (clusterin)
- CR1 (complement C3b/C4b receptor 1 (Knops blood group))
- EMP1 (epithelial membrane protein 1)
- ENOSF1 (enolase superfamily member 1)
- FCGR2A (Fc gamma receptor IIa)
- FCGR3B (Fc gamma receptor IIIb)
- G6PD (glucose-6-phosphate dehydrogenase)
- GSTP1 (glutathione S-transferase pi 1)
- HAVCR2 (hepatitis A virus cellular receptor 2)
- HLA-DRB1 (major histocompatibility complex, class II, DR beta 1)
- ICAM1 (intercellular adhesion molecule 1)
- IFNG (interferon gamma)
- IL10 (interleukin 10)
- IL18 (interleukin 18)
- LMLN (leishmanolysin like peptidase)
- MBL2 (mannose binding lectin 2)
- MBP (myelin basic protein)
- MECP2 (methyl-CpG binding protein 2)
- MSMB (microseminoprotein beta)
- MST1 (macrophage stimulating 1)
- NOS2 (nitric oxide synthase 2)
- PROCR (protein C receptor)
- RBM45 (RNA binding motif protein 45)
- RECQL4 (RecQ like helicase 4)
- SENP7 (SUMO specific peptidase 7)
- TMPRSS13 (transmembrane serine protease 13)
- TNF (tumor necrosis factor)
- TPI1 (triosephosphate isomerase 1)
- TRAP
- VPS51 (VPS51 subunit of GARP complex)

Link: https://www.disgenet.org/browser/0/1/0/C4543807
